# ABpraaapapa

Organism: Caenorhabditis elegans
Source: Alliance of Genome Resources curated wild-type expression

embryonic cell

Genes expressed here (3):
- ten-1 (EGF-like domain-containing protein;Teneurin-1;Tox-GHH domain-containing protein): (Nematoda Life Stage, in situ reporter) PMID:15936327
- egl-18 (Putative transcription factor egl-18): (Nematoda Life Stage, in situ reporter) PMID:11532911
- elt-6 (Transcription factor elt-6): (Nematoda Life Stage, in situ reporter) PMID:11532911

Identifier: WBbt:0006404
Parent terms: is a embryonic cell
